Organism: Homo sapiens
Source: DisGeNET, all sources
Class: Finding

Score 0.1 to 0.3 (23):
APOB, APOE, CYP7A1, EMD, FHL1, LCAT, LDLR, LMNA, LPL, SMPD1, TTPA, SLC7A7, SLC25A13, SYNE2, SYNE1, LDLRAP1, ABCG5, ABCG8, TMEM43, VMA22, VMA12, PCSK9, MIR6886

Disease: Low density lipoprotein increased
UMLS: C0549399
